Therapeutic Target Database, clinical trial target

Drugs by highest clinical status
Phase 2: EXC 001

Function: Promotes proliferation and differentiation of chondrocytes. Mediates heparin- and divalent cation-dependent cell adhesion in many cell types including fibroblasts, myofibroblasts, endothelial and epithelial cells. Enhances fibroblast growth factor-induced DNA synthesis. Major connective tissue mitoattractant secreted by vascular endothelial cells.
Class: mRNA target
Synonyms: Long (mRNA); Insulin-like growth factor-binding protein 8 (mRNA); IGFBP8 (mRNA); IGFBP-8 (mRNA); IGF-binding protein 8 (mRNA); IBP-8 (mRNA); Hypertrophic chondrocyte-specific protein 24 (mRNA); HCS24 (mRNA); Connective tissue growth factor (mRNA); CCN2 (mRNA); CCN family member 2 (mRNA)
Gene: CTGF
Target: CTGF messenger RNA (CTGF mRNA)
